Structure: intrahepatic bile duct epithelium
Species: Mus musculus
Database: Alliance of Genome Resources curated wild-type expression
Identifier: EMAPA:36840
Parent terms: is a bile duct epithelium; part of intrahepatic bile duct
Aspect: anatomical structure

Genes expressed here (15):
- Ctnnb1 (catenin beta 1): (TS28, immunohistochemistry) PMID:21216305; (TS26, immunohistochemistry) PMID:32886109
- Sox9 (SRY (sex determining region Y)-box 9): (TS26, immunohistochemistry) PMID:32886109; (TS28, immunohistochemistry) PMID:21216305; 1 more
- Cadm1 (cell adhesion molecule 1): (TS28, immunohistochemistry) PMID:17326163; (TS25, immunohistochemistry) PMID:17326163; 2 more
- Hnf1b (HNF1 homeobox B): (TS26, immunohistochemistry) PMID:32886109
- Eppk1 (epiplakin 1): (TS28, immunohistochemistry) PMID:21216305; (TS25, immunohistochemistry) PMID:21216305; 2 more
- Krt19 (keratin 19): (TS24, immunohistochemistry) PMID:17326163; (TS27, immunohistochemistry) PMID:17326163; 1 more
- Ccn1 (cellular communication network factor 1): (TS26, immunohistochemistry) PMID:32886109
- Anks6 (ankyrin repeat and sterile alpha motif domain containing 6): (TS27, RNA in situ) PMID:32886109; (TS26, immunohistochemistry) PMID:32886109; 2 more
- Otc (ornithine transcarbamylase): (TS23, immunohistochemistry) PMID:11204270; (TS25, immunohistochemistry) PMID:11204270
- Krt18 (keratin 18): (TS25, immunohistochemistry) PMID:11204270; (TS23, immunohistochemistry) PMID:11204270
- Hhex (hematopoietically expressed homeobox): (TS26, immunohistochemistry) PMID:17580084; (TS28, immunohistochemistry) PMID:17580084
- Yap1 (yes-associated protein 1): (TS26, immunohistochemistry) PMID:32886109
- Krt8 (keratin 8): (TS25, immunohistochemistry) PMID:11204270; (TS23, immunohistochemistry) PMID:11204270
- Spp1 (secreted phosphoprotein 1): (TS26, immunohistochemistry) PMID:32886109; (TS28, immunohistochemistry) PMID:21216305
- Cdh1 (cadherin 1): (TS25, immunohistochemistry) PMID:21216305; (TS28, immunohistochemistry) PMID:21216305
